Organism: Sus scrofa
Source: Gene Ontology annotations
Aspect: biological process
Evidence codes: IBA biological aspect of ancestor; IEA electronic annotation; ISS sequence or structural similarity

Genes annotated directly (2):
- SLC44A4 (solute carrier family 44 member 4): involved in, ISS; IBA
- SLC25A19 (solute carrier family 25 member 19): involved in, IBA; IEA

GO term: thiamine pyrophosphate transmembrane transport
The process in which thiamine pyrophosphate is transported across a membrane.
Identifier: GO:0030974
Synonyms: thiamin diphosphate transport; thiamin pyrophosphate transport; thiamine diphosphate transport; TPP transport
Parent terms: is a quaternary ammonium group transport; is a organophosphate ester transport; is a thiamine transmembrane transport
